Relations of Homo sapiens TSPAN9 in curated interaction databases, through Pathway Commons

TSPAN9 interacts with ADAM10 (IntAct) [PMID 26686862]; APEX1 (BioGRID) [PMID 28986522]; CD9 (IntAct) [PMID 23289620, 26686862]; ELAVL1 (BioGRID) [PMID 19322201]; EVA1B (BioGRID) [PMID 33961781]; HNRNPH1 (BioGRID) [PMID 26760575]; HNRNPL (BioGRID) [PMID 28611215]; RNF4 (BioGRID) [PMID 29180619]; TRIM67 (BioGRID) [PMID 36215168]; TSPAN15 (IntAct) [PMID 26686862]; TSPAN5 (IntAct) [PMID 26686862].